# chondrocyte differentiation

Organism: Xenopus laevis
Source: Gene Ontology annotations
Aspect: biological process
Evidence codes: IEA electronic annotation; IMP mutant phenotype; ISA sequence alignment; ISS sequence or structural similarity

The process in which a chondroblast acquires specialized structural and/or functional features of a chondrocyte. A chondrocyte is a polymorphic cell that forms cartilage.

Genes annotated directly (5):
- fgf9.S (fibroblast growth factor 9 S homeolog): acts upstream of or within, ISA PMID:16219985
- creb3l2.L (cAMP responsive element binding protein 3-like 2 L homeolog): acts upstream of or within, ISS
- mustn1.L (musculoskeletal, embryonic nuclear protein 1 L homeolog): acts upstream of or within, IEA
- sox9.S (SRY-box 9 S homeolog): acts upstream of or within, ISS
- ctnnb1.L (catenin beta 1 L homeolog): acts upstream of or within, IMP PMID:17202865

Further genes annotated to more specific terms (4):
- sulf1.L (sulfatase 1 L homeolog)
- sulf1.S (sulfatase 1 S homeolog)
- sulf2.L (sulfatase 2 L homeolog)
- sulf2.S (sulfatase 2 S homeolog)

Identifier: GO:0002062
Parent terms: is a cell differentiation; part of cartilage development
Child terms with annotated genes: chondrocyte development (5); chondrocyte differentiation involved in endochondral bone morphogenesis (1)
